# regulation of arachidonate secretion

Organism: Rattus norvegicus
Source: Gene Ontology annotations
Aspect: biological process
Evidence codes: ISO sequence orthology; ISS sequence or structural similarity

Any process that modulates the rate, frequency, or extent of arachidonic acid secretion, the controlled release of arachidonic acid from a cell or a tissue.

Genes annotated directly (1):
- Syk (spleen associated tyrosine kinase): involved in, ISS; ISO

Further genes annotated to more specific terms (10):
Pla2r1, Avpr1b, Pla2g10, Sstr4, Hrh2, Pla2g6, Mif, Ntsr1, Atp5pf, Hrh3

Identifier: GO:0090237
Synonyms: regulation of arachidonic acid secretion
Parent terms: is a regulation of icosanoid secretion
Regulates: regulates arachidonate secretion
Child terms with annotated genes: positive regulation of arachidonate secretion (8); negative regulation of arachidonate secretion (2)
